Regulator: SCMH1 (Scm polycomb group protein homolog 1)
Organism: Homo sapiens
Source: RegNetwork

Targets (11):
POLR2M, LYPLA2, SCMH1, GMNN, MOB4, TMEM11, PHC2, PHC1, TOB1, UBQLN4, HK1
